Organism: Homo sapiens
Source: ChEA3 tissue library, ovary
Content: genes co-expressed with the factor in samples of this tissue

Co-expressed genes (300):
RP11-72I18.1, PRM2, PRM3, OR7E103P, RAD23BP2, DNMT3L, MIMS3P, RP11-555K2.2, POU4F2, MINDY1, GAB4, GEMIN8P2, LINGO3, AC017028.1, CRNN, AC090958.1, LHB, RPS5P3, ALOX12P2, RP11-146F11.4, CBY3, SLC7A5P1, IL25, SLC34A3, LCNL1,
DIP2C-AS1, IFITM5, TMEM61, CH507-9B2.2, KLF2P3, EXD3, MLC1, ALG1L10P, HSD17B1P1, FSCN2, RNF152P1, RP11-60C6.5, DSPP, ZBTB45P2, PTGER1, CUX2, RARRES2P5, CACNB1, AMDHD2, GPR173, AC012358.4, ATP11A, RHOQP1, MUC5B, RNF126P1,
CTD-2571E19.3, UNC93B3, RP11-145A3.4, PPAN-P2RY11, ALG12, KRTAP5-8, SUSD2, PRDM16, COL6A2, CCR10, SNX21, SIX5, ZNF341, GCSHP3, SLC12A7, UBQLN4, DDX12P, RTEL1-TNFRSF6B, KCNT1, CPLANE2, ZNF513, OVOL3, GTPBP6, NCKIPSD, LCN8,
SLC26A1, TNP2, RXFP4, ACTG1P3, CICP14, ZSWIM4, RP11-435I10.5, MOB2, ANP32CP, ESPN, SLC6A8, VWCE, FLG, NTN5, ABHD17AP4, RP11-934B9.3, DUX4L47, TNFRSF25, CTB-23I7.1, RUNX3, RP1-130H16.18, DENND4B, DUSP8P5, PLEKHF1, RP11-666F17.2,
ANKRD20A11P, CRIPAK, PCDHA12, PFKL, NEURL2, DMRT3, PVALEF, DTX2P1, COL6A1, KRT13, TSPEAR, PCDHB18P, BRF1, ANO7, DMWD, IDUA, LFNG, MYADML2, ELOA3P, TCHH, JAG2, ZNF71, CBARP, ZNF568, CLIP3,
ITGB4, RHCG, DNAJC5, SLC25A47P1, MEAF6P1, CMTM1, PRDM15, MGAT3, LAMA5, GRIN3B, MANF, TMEM187, LMTK1, BRME1, TMEM175, RP4-756H11.4, MCF2L, KRT15, FOXN4, SH2D4B, OSBPL2, PODN, PNKP, RBBP8NL, LRPAP1,
LRFN3, PLXNA1, SLC2A6, SYCE1, CD276, PCGF3, PLEKHG5, KCNN1, LIMS2, DGKZ, C1orf159, ADH5P2, TSLIG3A, PNMA6B, EMC10, BRD4, NTN3, AC127070.1, MIB2, UVSSA, SLC66A1, ACVR1B, PRICKLE3, NPDC1, TPPP,
ADRA2C, HSPB7, SH3TC1, MYPOP, NCOR2, SLC6A10P, TUBB3P1, TMEM129, LSMEM2, TRMT61A, MRI1, SNAI3, FGFRL1, PWWP2B, FZD10, SCRN2, RIPOR3, ULK1, C21orf58, CLPTM1L, P2RY2, RFX1, LRP3, PHB1P6, VWA1,
HIC2, ANAPC5, XXCOS-LUCA11.5, ATN1, DOK7, RP11-748L13.7, ABHD16B, GPR146, LBX2, UCK1, PEX10, CLDN3, ARVCF, MIER2, ZMIZ2, TTYH3, STXBP1, TPO, EFEMP2, ZIC1, CHERP, DHRS4, YJU2B, GFOD3P, RP11-603B24.2,
KMT5C, SLC9A8, ADGRL1, NOSIP, METTL13, KLHL25, MICALL2, RP11-262H14.5, INTS1, H4C14, HDAC10, RHBDF1, DIP2A, DGKQ, ADAMTSL2, PMF1-BGLAP, SAMD10, WDR6, VTI1BP4, PKN1, MUC4, GMPPB, RHCE, CYP26C1, MED16,
TOP3B, ZNF444P1, WASH7P, NOXA1, GAK, PNMA6A, MZF1, LRRC30, PLXNB3, TRIM46, SPOPL, TNK2, GPR135, ARHGAP8, PALM3, SCARF2, GATD3, CC2D1A, SLC34A1, TRAPPC12, SETD1B, PHRF1, TSPAN32, B4GALNT4, MED26,
LCN12, TMCC2, EFCAB12, EIF3FP1, IL4I1, SACK1F, ZNF628, TMEM201, SECTM1, CHPF, CICP26, INF2, ARFRP1, TNFRSF14, RP11-512M8.5, PDZD7, SNED1, RP1-203P18.1, ABCA2, KCNJ12, PTPRU, PIGG, GAS1, NPEPL1, AKT1

Transcription factor: ZBTB48 (zinc finger and BTB domain containing 48)
